Organism: Rattus norvegicus
Source: Rat Genome Database disease ontology annotations
Evidence codes: ISO sequence orthology

Genes annotated directly (2):
- Tinf2 (TERF1 interacting nuclear factor 2): ISO from OMIM; ISO from ClinVar PMID:18252230
- Tnxb (tenascin XB): ISO from ClinVar PMID:25741868

Disease: autosomal dominant dyskeratosis congenita 3
A dyskeratosis congenita that has material basis in an autosomal dominant mutation of the TINF2 gene on chromosome 14q12.
Identifier: DOID:0070018
Synonyms: DKCA3
Parent terms: is a Autosomal Dominant Dyskeratosis Congenita
